encephalopathy due to defective mitochondrial and peroxisomal fission 1
Rattus norvegicus, Alliance of Genome Resources disease annotations

A syndrome that has material basis in heterozygous mutation in the DNM1L gene, and is characterized by delayed psychomotor development and has symptom hypotonia that may lead to death in childhood.

Identifier: DOID:0070347
Synonyms: DNM1L-RELATED MITOCHONDRIAL DISORDERS; EMPF; EMPF1; ENCEPHALOPATHY, LETHAL, DUE TO DEFECTIVE MITOCHONDRIAL PEROXISOMAL FISSION 1; lethal encephalopathy due to defective mitochondrial and peroxisomal fission; lethal encephalopathy due to defective mitochondrial and peroxisomal fission 1
Parent terms: is a syndrome; is a Encephalopathy due to Defective Mitochondrial and Peroxisomal Fission
Evidence codes: IEA electronic annotation

Associated genes (1):
- Dnm1l (dynamin 1-like): implicated via orthology, IEA based on DNM1 (Sce), DNM1L (Hsa), Drp1 (Dme)
